PLAU (Homo sapiens): relations recorded in MSigDB transcription factor motif sets

PLAU has its expression controlled by FOXF2; JUN [PMID 1923525, 7624151, 9409785, 9671463, 10454570, 15558021 and 4 more]; MEIS1; RELA; VSX1.